negative regulation of activation-induced cell death of T cells
Rattus norvegicus, Gene Ontology annotations

Any process that stops, prevents, or reduces the frequency, rate or extent of activation-induced cell death of T cells.

Identifier: GO:0070236
Synonyms: down regulation of activation-induced cell death of T cells; down-regulation of activation-induced cell death of T cells; downregulation of activation-induced cell death of T cells; negative regulation of activation-induced cell death of T lymphocytes; negative regulation of activation-induced cell death of T-cells; negative regulation of activation-induced cell death of T-lymphocytes
Parent terms: is a negative regulation of immune system process; is a negative regulation of T cell apoptotic process; is a regulation of activation-induced cell death of T cells
Regulates: negatively regulates activation-induced cell death of T cells
Aspect: biological process
Evidence codes: IBA biological aspect of ancestor; IEA electronic annotation; ISO sequence orthology; ISS sequence or structural similarity

Genes annotated directly (4):
- Fadd (Fas associated via death domain): involved in, ISS; IEA; ISO
- Gpam (glycerol-3-phosphate acyltransferase, mitochondrial): acts upstream of or within, ISO
- Tnfrsf4 (TNF receptor superfamily member 4): involved in, ISO
- Tsc22d3 (TSC22 domain family, member 3): acts upstream of or within, ISO | involved in, IBA
